Gene set: PMC1779567-gb-2006-7-7-r54-S1.xls-down-regulated-Unnamed 1
Species: Homo sapiens
Database: Enrichr library Rummagene signatures
Study: PMC1779567
Set type: gene sets mined from supplementary tables of open-access papers
Resource: https://rummagene.com/

Labelled down (30):
ACTN1, AIF1, ATM, CCL5, CCR7, ENC1, FHIT, GPR160, GZMK, H1-2, HSPA1B, ID2, IGFBP4, LRRN3, MAN1C1, MMP28, NELL2, NOSIP, PDLIM4, PITPNC1, RAMP3, RBMS1, RNF7, SEMA4A, SGK1,
SLC40A1, STOM, TCF7, XBP1, ZBTB18
